Organism: Mus musculus
Source: MSigDB 2026.2.Mm, Mammalian Phenotype Ontology

Members (22):
- Adar (adenosine deaminase, RNA-specific)
- Aire (autoimmune regulator)
- Asah1 (N-acylsphingosine amidohydrolase 1)
- Cabin1 (calcineurin binding protein 1)
- Cav1 (caveolin 1, caveolae protein)
- Col1a1 (collagen, type I, alpha 1)
- Fam3d (FAM3 metabolism regulating signaling molecule D)
- Fibcd1 (fibrinogen C domain containing 1)
- Fmo1 (flavin containing monooxygenase 1)
- Grem2 (gremlin 2, DAN family BMP antagonist)
- Hgsnat (heparan-alpha-glucosaminide N-acetyltransferase)
- Nfe2l2 (nuclear factor, erythroid derived 2, like 2)
- Pld4 (phospholipase D family member 4)
- Rragc (Ras-related GTP binding C)
- Runx1 (runt related transcription factor 1)
- Sike1 (suppressor of IKBKE 1)
- Sros1 (non-coding RNA suppressor of Stat1)
- Sting1 (stimulator of interferon response cGAMP interactor 1)
- Tnk2 (tyrosine kinase, non-receptor, 2)
- Trim29 (tripartite motif-containing 29)
- Ttc39aos1 (Ttc39a opposite strand RNA 1)
- Ube2s (ubiquitin-conjugating enzyme E2S)

Gene set: MP_INCREASED_CYTOKINE_LEVEL
more than the normal levels of any of the non-antibody proteins made by inflammatory leukocytes and some non-leukocytic cells that affect the behavior of other cells
Exact source: MP:0014433
